CALU1-lung
Homo sapiens, Enrichr library Achilles fitness

Set type: genes whose shRNA knockdown changes the fitness of a cancer cell line more than in other lines
Resource: http://www.broadinstitute.org/achilles

Fitness increased (186):
ABCB11, ABCC11, ACCS, ACVR1, ADORA1, ADRA2A, AKR7A2P1, ALG12, AMDHD1, ATN1, ATP1A1, ATP1A3, ATP5PD, AXIN2, BRD8, CANX, CCL25, CCR7, CCT5, CCT6A, CD209, CELA2B, CENPF, CFD, CHAF1A,
CHRD, CLDN14, CNNM4, CPLANE2, CUL1, CX3CL1, D2HGDH, DDX18, DHX38, DNAH5, DNASE1L2, DPF2, DUX4, DUX4L2, DUX4L3, DUX4L5, DUX4L6, DUX4L8, DUX4L9, EHBP1, EIF3F, ELAC2, EPHA8, FAU, FBXL19,
FGF17, FLG2, FNTA, FRAT1, FZD9, GADD45G, GALNS, GALNTL5, GMDS, GPN3, GPR143, GPR174, GPR31, GRIK3, GTPBP3, GUK1, HBD, HBE1, HDAC1, HNRNPA0, HOXA10, HSD17B12, IKBKG, IMPG2, INSM2,
IRGC, ITGA4, ITGB4, JDP2, KCNE1, KCNJ5-AS1, KIF17, KRT4, KRT73, LCN15, LDHB, LEO1, LHX5, LRRFIP1, LSM3, LTB4R, MAGED4, MAGED4B, MAP2K3, MAP2K6, MAP3K8, MBIP, MED12, MED20, MED28,
MLC1, MLEC, MOS, MRM2, MRPL38, MXD3, MXD4, MYL12B, NAAA, NCLN, NCOA2, NDUFB2, NECAB2, NEUROG2, NR2F6, NR5A1, OLIG3, OPN1MW, OPN1MW2, PBX1, PEX1, PHB2, PKHD1, PLA2G2E, PLCD3,
PLS3, PMPCB, POLB, POLD1, POLG2, POLR1C, PROC, PRPF6, PSMB1, PSME1, PTGER1, PTGER3, PTPRF, PURA, RAB33A, RAB43, RAPSN, RERG, RNASEH2A, RNF149, RNF212, RNF40, RPA3, RPP25, RPS15,
RPS8, RPSA, SCRT1, SEMA5A, SERPINA6, SERPINB8, SGCB, SLC16A5, SLC26A6, SLC5A9, SLC6A20, SLC6A4, SNRPD1, SRRM1, SRSF1, SRSF7, STK17A, SYT3, TDRD9, TFCP2L1, TOMM40, TRIM17, TRIM45, TRIR, TRPM3,
TYROBP, UHMK1, UNKL, USP5, WBP11, WDR18, WNK1, ZC3H18, ZCCHC9, ZNF497, ZNF500

Fitness decreased (109):
- ABCC3 (ATP binding cassette subfamily C member 3)
- ABO (ABO, alpha 1-3-N-acetylgalactosaminyltransferase and alpha 1-3-galactosyltransferase)
- ACAA1 (acetyl-CoA acyltransferase 1)
- ACKR5 (atypical chemokine receptor 5)
- ACYP1 (acylphosphatase 1)
- ADAR (adenosine deaminase RNA specific)
- ANXA8L1 (annexin A8 like 1)
- APOBEC3F (apolipoprotein B mRNA editing enzyme catalytic subunit 3F)
- ARHGEF1 (Rho guanine nucleotide exchange factor 1)
- ATP5F1D (ATP synthase F1 subunit delta)
- BCL2L1 (BCL2 like 1)
- BCL7C (BAF chromatin remodeling complex subunit BCL7C)
- BST1 (bone marrow stromal cell antigen 1)
- CACNA2D1 (calcium voltage-gated channel auxiliary subunit alpha2delta 1)
- CALML5 (calmodulin like 5)
- CD7 (CD7 molecule)
- CD79A (CD79a molecule)
- CETN3 (centrin 3)
- CHRNB2 (cholinergic receptor nicotinic beta 2 subunit)
- COG2 (component of oligomeric golgi complex 2)
- CPN1 (carboxypeptidase N subunit 1)
- CRYBB2 (crystallin beta B2)
- CSF1 (colony stimulating factor 1)
- CXCL2 (C-X-C motif chemokine ligand 2)
- CYP51A1 (cytochrome P450 family 51 subfamily A member 1)
- DBN1 (drebrin 1)
- DLX1 (distal-less homeobox 1)
- DPM1 (dolichyl-phosphate mannosyltransferase subunit 1, catalytic)
- DYNLL1 (dynein light chain LC8-type 1)
- EGFL6 (EGF like domain multiple 6)
- EGR2 (early growth response 2)
- ELAVL1 (ELAV like RNA binding protein 1)
- EPCAM (epithelial cell adhesion molecule)
- EPS8 (EGFR pathway substrate 8, signaling adaptor)
- ERVW-1 (endogenous retrovirus group W member 1, envelope)
- FBXW4P1 (F-box and WD repeat domain containing 4 pseudogene 1)
- FCER1A (Fc epsilon receptor Ia)
- FGD1 (FYVE, RhoGEF and PH domain containing 1)
- FREM1 (FRAS1 related extracellular matrix 1)
- GABRA3 (gamma-aminobutyric acid type A receptor subunit alpha3)
- GIT2 (GIT ArfGAP 2)
- GTF3A (general transcription factor IIIA)
- GUCY1A2 (guanylate cyclase 1 soluble subunit alpha 2)
- H4C11 (H4 clustered histone 11)
- H4C12 (H4 clustered histone 12)
- HDAC10 (histone deacetylase 10)
- HK2 (hexokinase 2)
- HMOX2 (heme oxygenase 2)
- HOXD13 (homeobox D13)
- IL25 (interleukin 25)
- KCNA6 (potassium voltage-gated channel subfamily A member 6)
- KCNJ8 (potassium inwardly rectifying channel subfamily J member 8)
- KRAS (KRas proto-oncogene, GTPase)
- LYPLAL1 (lysophospholipase like 1)
- MAPK13 (mitogen-activated protein kinase 13)
- MEST (mesoderm specific transcript)
- MID1 (midline 1)
- NLRP3 (NLR family pyrin domain containing 3)
- NUP58 (nucleoporin 58)
- OR7E5P (olfactory receptor family 7 subfamily E member 5 pseudogene)
- PDCL3 (phosducin like 3)
- POLR3G (RNA polymerase III subunit G)
- PON2 (paraoxonase 2)
- PPFIA3 (PPFI scaffold protein A3)
- PTBP3 (polypyrimidine tract binding protein 3)
- RAB31 (RAB31, member RAS oncogene family)
- RAB5B (RAB5B, member RAS oncogene family)
- RBBP7 (RB binding protein 7, chromatin remodeling factor)
- RGS9 (regulator of G protein signaling 9)
- RHOT2 (ras homolog family member T2)
- RNASE4 (ribonuclease A family member 4)
- RNF138 (ring finger protein 138)
- RNF146 (ring finger protein 146)
- RP1 (RP1 axonemal microtubule associated)
- RPL22 (ribosomal protein L22)
- RPS6KC1 (ribosomal protein S6 kinase C1)
- RRAGC (Ras related GTP binding C)
- SCNN1G (sodium channel epithelial 1 subunit gamma)
- SERPINA4 (serpin family A member 4)
- SLC18B1 (solute carrier family 18 member B1)
- SLC25A12 (solute carrier family 25 member 12)
- SLC30A8 (solute carrier family 30 member 8)
- SLC35F2 (solute carrier family 35 member F2)
- SLC39A12 (solute carrier family 39 member 12)
- SLCO1B1 (solute carrier organic anion transporter family member 1B1)
- SMPDL3A (sphingomyelin phosphodiesterase acid like 3A)
- SOS1 (SOS Ras/Rac guanine nucleotide exchange factor 1)
- SPOCK3 (SPARC (osteonectin), cwcv and kazal like domains proteoglycan 3)
- SSX7 (SSX family member 7)
- STRN (striatin)
- SUGT1 (SGT1 assembly cochaperone of MIS12 kinetochore complex)
- THNSL1 (threonine synthase like 1)
- TM9SF3 (transmembrane 9 superfamily member 3)
- TMED6 (transmembrane p24 trafficking protein 6)
- TREML2 (triggering receptor expressed on myeloid cells like 2)
- TRHR (thyrotropin releasing hormone receptor)
- TXNDC8 (thioredoxin domain containing 8)
- UBE2D2 (ubiquitin conjugating enzyme E2 D2)
- UBL7 (ubiquitin like 7)
- UGP2 (UDP-glucose pyrophosphorylase 2)
- ULK2 (unc-51 like autophagy activating kinase 2)
- USP18 (ubiquitin specific peptidase 18)
- ZNF25 (zinc finger protein 25)
- ZNF514 (zinc finger protein 514)
- ZNF585A (zinc finger protein 585A)
- ZNF610 (zinc finger protein 610)
- ZNF79 (zinc finger protein 79)
- ZNF81 (zinc finger protein 81)
- ZSCAN32 (zinc finger and SCAN domain containing 32)
